regulation of macrophage activation
Xenopus laevis, Gene Ontology annotations

Any process that modulates the frequency or rate of macrophage activation.

Identifier: GO:0043030
Synonyms: regulation of macrophage polarization
Parent terms: is a regulation of leukocyte activation
Regulates: regulates macrophage activation
Child terms with annotated genes: negative regulation of macrophage activation (1)
Aspect: biological process
Evidence codes: IEA electronic annotation

Genes annotated directly (1):
- myo18a.L (myosin XVIIIA L homeolog): acts upstream of or within, IEA

Further genes annotated to more specific terms (1):
- vsig4.L (V-set and immunoglobulin domain containing 4 L homeolog)
